tubulin complex assembly
Drosophila melanogaster, Gene Ontology annotations

The aggregation and bonding together of alpha- and beta-tubulin to form a tubulin heterodimer.

Identifier: GO:0007021
Synonyms: tubulin assembly
Parent terms: is a protein-containing complex assembly
Child terms with annotated genes: post-chaperonin tubulin folding pathway (7)
Aspect: biological process
Evidence codes: IBA biological aspect of ancestor; IEA electronic annotation

Genes annotated directly (6):
- CG15676 (uncharacterized protein): involved in, IBA
- CG9072 (uncharacterized protein): involved in, IEA; IBA
- mgr (merry-go-round): involved in, IBA
- Tbca (Tubulin binding cofactor A): involved in, IEA; IBA
- Tbcb (Tubulin-binding cofactor B): involved in, IEA
- Tbcd (Tubulin-binding cofactor D): involved in, IEA

Further genes annotated to more specific terms (3):
- mlt (mulet)
- Tbcc (Tubulin-binding cofactor C)
- Tbce (Tubulin-binding cofactor E)
